Organism: Bos taurus
Source: Gene Ontology annotations
Aspect: biological process
Evidence codes: IEA electronic annotation; ISS sequence or structural similarity

Genes annotated directly (3):
- CLU (clusterin): involved in, ISS
- F12 (coagulation factor XII): involved in, IEA
- HDAC6 (histone deacetylase 6): involved in, IEA

Further genes annotated to more specific terms (14):
- AKIRIN2 (akirin 2)
- ATXN3 (ataxin 3)
- CUL3 (cullin 3)
- DERL1 (derlin 1)
- DNAJB12 (DnaJ heat shock protein family (Hsp40) member B12)
- DNAJB14 (DnaJ heat shock protein family (Hsp40) member B14)
- DNAJC18 (DnaJ heat shock protein family (Hsp40) member C18)
- KLHL15 (kelch like family member 15)
- RNF126 (ring finger protein 126)
- STUB1 (STIP1 homology and U-box containing protein 1)
- UBE2W (ubiquitin conjugating enzyme E2 W)
- UBR4 (ubiquitin protein ligase E3 component n-recognin 4)
- UFD1 (ubiquitin recognition factor in ER associated degradation 1)
- VCP (valosin containing protein)

GO term: response to misfolded protein
Any process that results in a change in state or activity of a cell or an organism (in terms of movement, secretion, enzyme production, gene expression, etc.) as a result of a misfolded protein stimulus.
Identifier: GO:0051788
Parent terms: is a response to topologically incorrect protein
Child terms with annotated genes: cellular response to misfolded protein (14)
